SORBS2 (Homo sapiens): relations recorded in MSigDB transcription factor motif sets

SORBS2 has its expression controlled by AR; CEBPA; DBP; EN1; ESR1; ETS2; FOXO4; GCM1; LEF1; NF1; OR5I1; PCBP1; PITX2; RORA; SOX9; TCF3; TEAD1; VSX1.